Gene set: H3K4me1_HCT116_hg19_1 (part 2 of 2)
Species: Homo sapiens
Database: Harmonizome dataset ENCODE Histone Modification Site Profiles
Set type: histone modification site profile
Association: gene-histone modification site profile associations by modification of histone near gene in cell line
Measurement: histone DNA-binding by ChIP-seq

Genes, continued:
MIR484, MIR548AD, MIR549A, MIR561, MIR610, MIR636, MIR641, MIR661, MIR718, MIR762, MIR936, MIR99B, MIRLET7A2, MIRLET7BHG, MIRLET7E, MIRLET7I, MIS12, MISP, MITD1, MKLN1, MKNK2, MKRN3, MLF2, MLLT10, MLLT11,
MLLT6, MLXIPL, MMAA, MMGT1, MMP11, MMP15, MMRN2, MND1, MOB1B, MOB2, MOB3A, MOB3C, MOCOS, MOCS3, MOK, MON1A, MORC3, MORN1, MOSMO, MOSPD3, MPDU1, MPG, MPP2, MPP3, MPPE1,
MPV17, MPV17L2, MPZL2, MRC2, MREG, MRFAP1, MRFAP1L1, MROH6, MRPL1, MRPL10, MRPL12, MRPL13, MRPL2, MRPL20, MRPL21, MRPL22, MRPL3, MRPL30, MRPL34, MRPL38, MRPL40, MRPL41, MRPL43, MRPL44, MRPL46,
MRPL48, MRPL53, MRPS11, MRPS22, MRPS23, MRPS27, MRPS28, MRPS30, MRPS31, MRPS34, MRPS6, MRTO4, MSANTD3, MSANTD4, MSH3, MSLN, MSMO1, MSRB1, MSRB2, MST1P2, MST1R, MSX1, MSX2, MT1B, MT1DP,
MT2A, MTA3, MTAP, MTARC1, MTARC2, MTBP, MTCH1, MTF1, MTFP1, MTFR1L, MTHFD1, MTHFD2, MTHFD2L, MTIF3, MTMR11, MTMR6, MTMR9LP, MTNAP1, MTREX, MTRNR2L8, MTSS2, MTUS1, MTX1, MTX3, MUC2,
MUCL3, MUL1, MUS81, MXD3, MXRA7, MXRA8, MYADM, MYBL1, MYBPH, MYCBP, MYCBP2, MYD88, MYDGF, MYEOV, MYH10, MYH14, MYH16, MYL12A, MYL5, MYL6, MYLIP, MYO10, MYO19, MYO1B, MYO6,
MYORG, MYPN, MYRF-AS1, MYRIP, MYZAP, MZB1, MZT1, N4BP1, N4BP2, N4BP3, NAA15, NAA20, NAA30, NAA40, NAA80, NAAA, NAALADL2, NABP1, NADK, NAGS, NAIF1, NAPEPLD, NAPRT, NARF, NAT16,
NAT9, NATD1, NAV1, NAXD, NBEAL2, NBL1, NBPF1, NCAPG2, NCAPH, NCAPH2, NCBP1, NCEH1, NCOA2, NCOA3, NCOA4, NDE1, NDFIP2, NDOR1, NDRG1, NDUFA10, NDUFAF2, NDUFAF3, NDUFAF6, NDUFAF7, NDUFB3,
NDUFB6, NDUFB9, NDUFC1, NDUFS3, NDUFS7, NDUFS8, NDUFV2, NEAT1, NEBL, NECAB3, NECTIN1, NECTIN2, NEDD8, NEDD8-MDP1, NEK1, NEK5, NEK6, NEK8, NEK9, NELFB, NELFCD, NEMF, NEMP1, NENF, NES,
NEURL1, NEURL1B, NFAT5, NFATC2, NFATC4, NFE2, NFE2L1, NFE2L2, NFE2L3, NFIA, NFIC, NFIL3, NFKB1, NFKBIA, NFKBID, NFKBIE, NFKBIL1, NFKBIZ, NFS1, NFYB, NGDN, NGRN, NHERF1, NHERF2, NHP2,
NHSL1-AS1, NHSL3, NIBAN2, NICN1, NIFK, NINJ1, NIPAL1, NIPAL2, NIPAL3, NIPBL, NIPSNAP2, NISCH, NIT1, NKD2, NKIRAS1, NKPD1, NKRF, NLRP1, NLRP14, NLRX1, NME1, NME1-NME2, NME3, NME7, NMT2,
NMU, NOC2L, NOC3L, NOC4L, NOCT, NOD1, NOD2, NOL10, NOL3, NOL4L, NOL8, NOLC1, NOP10, NOP14, NOP14-AS1, NOP16, NOP53, NOP58, NOP9, NOS1AP, NOTCH1, NOXA1, NOXO1, NPC2, NPDC1,
NPLOC4, NPM2, NPM3, NPRL2, NPTN, NPTX1, NQO1, NQO2, NR1D1, NR1H3, NR2C2, NR2F2, NRBP1, NRBP2, NRG2, NRM, NSA2, NSD2, NSMAF, NSMCE3, NSMCE4A, NSMF, NSUN2, NSUN4, NT5C,
NT5C2, NTF4, NTMT1, NTN4, NTPCR, NTRK1, NUAK1, NUAK2, NUCB2, NUDCD3, NUDT12, NUDT15, NUDT17, NUDT18, NUDT19, NUDT21, NUDT22, NUDT6, NUP107, NUP153, NUP155, NUP160, NUP188, NUP205, NUP214,
NUP35, NUP43, NUP58, NUP85, NUP93, NVL, NWD1, NXN, NXPE3, NXT1, NYAP1, OAF, OAZ2, OBI1, OBSCN, OCIAD2, ODAD1, ODC1, OGA, OGFOD1, OGFOD2, OGFR, OGG1, OIP5-AS1, OLA1,
OLFM2, OLFML2A, OLMALINC, OPLAH, OPN3, OPRL1, OR51B5, OR7G3, ORAI2, ORAI3, ORC2, ORMDL2, ORMDL3, OSBP, OSBPL10, OSBPL1A, OSBPL3, OSBPL6, OSBPL7, OSER1, OSGIN1, OSGIN2, OSMR, OSR2, OST4,
OSTCP1, OSTM1, OTUD3, OTUD4, OTUD5, OTULIN, OTX1, OVCA2, OVOL1, OVOL2, OXCT1, OXLD1, OXR1, P2RX6, P2RX7, P2RY13, P2RY2, P3H3, P4HA2, P4HTM, PA2G4P4, PABIR2, PABPC1, PABPC4, PABPN1,
PACRGL, PACSIN2, PACSIN3, PAF1, PAFAH1B3, PAFAH2, PAG1, PAGR1, PAIP2, PAK1, PAK4, PAK6-AS1, PALD1, PALLD, PALM3, PALS2, PAM, PAN3, PAN3-AS1, PANK1, PANK2, PANK3, PAPLN, PAQR3, PAQR5,
PAQR8, PARD3, PARD3B, PARN, PARP14, PARP2, PARP3, PARP6, PATJ, PATZ1, PAX2, PAXBP1, PAXBP1-AS1, PAXX, PBLD, PBX2, PBX4, PBXIP1, PC, PCBD1, PCBD2, PCBP1, PCBP4, PCCB, PCDHAC2,
PCGF1, PCGF2, PCID2, PCK2, PCLAF, PCNA-AS1, PCNT, PCNX3, PCOLCE2, PCOTH, PCSK7, PCSK9, PCTP, PCYOX1L, PCYT1A, PCYT2, PDAP1, PDCD4, PDCL, PDCL3, PDE12, PDE4A, PDE4DIP, PDE9A, PDF,
PDGFA, PDGFRL, PDHB, PDIA4, PDIK1L, PDLIM1, PDLIM2, PDLIM5, PDP1, PDP2, PDPK1, PDS5A, PDS5B, PDXDC1, PDXK, PDZD8, PDZD9, PDZK1, PEAK1, PEDS1, PEDS1-UBE2V1, PELO, PEMT, PER1, PER2,
PERP, PET100, PEX11G, PEX13, PEX19, PFDN2, PFDN5, PFKFB2, PFN3, PGAP4, PGGT1B, PGM1, PGP, PGPEP1, PHAX, PHB2, PHC3, PHF10, PHF11, PHF19, PHF20L1, PHF23, PHF7, PHF8, PHGDH,
PHLDA2, PHRF1, PHYH, PHYKPL, PI4KB, PICALM, PIDD1, PIGC, PIGF, PIGM, PIGN, PIGP, PIGQ, PIGV, PIGW, PIK3R1, PIK3R3, PIM1, PIM3, PINK1, PIP4K2A, PIP4P1, PIP4P2, PIP5K1A, PIP5KL1,
PITHD1, PITPNB, PITPNC1, PITPNM1, PITX1, PJA2, PKM, PKMYT1, PKN1, PKN3, PKP2, PKP3, PLA2G4C, PLA2G4D, PLA2G7, PLAA, PLAT, PLAU, PLAUR, PLCB3, PLCD1, PLCE1, PLCXD2, PLD6, PLEC,
PLEK2, PLEKHA3, PLEKHA4, PLEKHA7, PLEKHA8, PLEKHA8P1, PLEKHB2, PLEKHF1, PLEKHF2, PLEKHG3, PLEKHG4, PLEKHG6, PLEKHH1, PLEKHN1, PLEKHO2, PLGRKT, PLIN3, PLIN5, PLK2, PLK3, PLOD2, PLPP1, PLPP5, PLPP6, PLRG1,
PLS1, PLS3, PLSCR4, PLXDC1, PLXNB1, PM20D2, PMAIP1, PMEL, PMM2, PMPCA, PMS2P3, PMVK, PNISR, PNKD, PNKP, PNMA1, PNPLA2, PNPLA3, PNPLA7, PNPO, PNRC2, POC1A, POC5, PODXL, POFUT3,
POGLUT2, POGLUT3, POLD3, POLG, POLI, POLK, POLR1A, POLR1C, POLR1D, POLR1H, POLR2C, POLR2D, POLR2H, POLR2K, POLR2L, POLR3F, POLR3GL, POP1, PORCN, PPA2, PPAN, PPAN-P2RY11, PPBPP2, PPFIA3, PPIF,
PPIG, PPIL6, PPM1A, PPM1J, PPM1K, PPM1L, PPM1M, PPME1, PPP1CA, PPP1CC, PPP1R14B, PPP2CA, PPP2R5C, PPP3CA-DT, PPP3CC, PPP4C, PPP4R1, PPP4R2, PPP4R3A, PPP6R1, PPP6R3, PRAG1, PRC1, PRDM1, PRDM15,
PRDX5, PRECSIT, PRELID2, PRELID3B, PRICKLE4, PRIMA1, PRKAA1, PRKACA, PRKAG1, PRKAG3, PRKAR1A, PRKAR1B, PRKCD, PRKCG, PRKCZ, PRKRIP1, PRMT2IP, PRMT3, PRNP, PROCR, PROM2, PROSER3, PRP4K, PRPF19, PRPF3,
PRPF38B, PRPF39, PRPF40B, PRPF6, PRPF8, PRPS1, PRR11, PRR12, PRR15L, PRR19, PRR34, PRR7, PRRC1, PRRC2C, PRRG4, PRRT1, PRRT2, PRRT4, PRSS22, PRSS27, PRSS3, PRSS8, PRX, PRXL2A, PRXL2C,
PSAPL1, PSAT1, PSMA4, PSMA6, PSMA7, PSMB1, PSMB3, PSMB7, PSMB8, PSMC1, PSMC2, PSMC3, PSMD1, PSMD2, PSMD3, PSME1, PSME2, PSPC1, PSPH, PSRC1, PTCD1, PTCD2, PTCD3, PTDSS2, PTEN,
PTGER1, PTGES, PTGR1, PTGR2, PTGR3, PTH1R, PTK2, PTK6, PTK7, PTMS, PTOV1, PTP4A1, PTP4A2, PTPA, PTPMT1, PTPN13, PTPN14, PTPN2, PTPN21, PTPN3, PTPN4, PTPN6, PTPRE, PTPRF, PTPRG,
PTPRH, PTPRJ, PTRH2, PTRHD1, PTTG1, PUF60, PUM1, PUM3, PUS1, PUS10, PWP2, PWWP2B, PXK, PXT1, PYCR2, PYCR3, PYGO2, PYM1, PYROXD2, PYY, QARS, QDPR, QSER1, QSOX2, QTRT2,
R3HCC1, RAB10, RAB11FIP1, RAB11FIP2, RAB13, RAB19, RAB1A, RAB1B, RAB20, RAB24, RAB26, RAB27B, RAB31, RAB33B, RAB35, RAB43, RAB4B, RAB4B-EGLN2, RAB5IF, RAB6A, RAB7A, RABAC1, RABEP1, RABEP2, RABGAP1,
RABGGTA, RABL3, RAC1, RAD1, RAD17, RAD18, RAD21-AS1, RAD23B, RAD51AP1, RAD51C, RAD54L, RAD9A, RAET1E, RAET1L, RAI14, RALB, RALBP1, RALGAPA2, RAMP1, RANBP1, RANBP10, RANBP17, RANBP9, RANGAP1, RAP1GDS1,
RAPGEF3, RAPGEFL1, RAPH1, RARA, RARG, RASA3, RASAL1, RASIP1, RASSF2, RASSF7, RB1, RBBP6, RBBP8NL, RBIS, RBL2, RBM12B, RBM12B-AS1, RBM17, RBM23, RBM27, RBM28, RBM3, RBM33, RBM38, RBM47,
RBM5, RBP1, RBP7, RCAN3, RCAN3AS, RCBTB1, RCC1L, RCC2, RCCD1, RCOR2, RCOR3, RDH11, RDH12, RDH13, RDH5, RDX, RECK, RECQL, RECQL4, RECQL5, REEP3, REEP4, RELA, RELCH, REM2,
REPIN1, RER1, RESF1, REV3L, REXO2, RFC4, RFESD, RFT1, RFX5, RFXAP, RGCC, RGP1, RGS19, RGS2, RGS6, RGS9BP, RHBDD1, RHBDD2, RHBDF1, RHBDF2, RHEBL1, RHOA, RHOB, RHOBTB2, RHOC,
RHOD, RHOF, RHOG, RHOQ, RHOV, RHPN1, RHPN1-AS1, RHPN2, RIBC1, RIC1, RIC8A, RIDA, RIGI, RILP, RIMOC1, RIMS3, RIN1, RIN3, RINL, RIOK2, RIOK3, RIPK2, RIPK4, RIPOR1, RLF,
RNASE4, RNASEH2B, RNF10, RNF11, RNF112, RNF125, RNF126, RNF13, RNF130, RNF138P1, RNF139, RNF145, RNF149, RNF166, RNF168, RNF181, RNF185, RNF187, RNF19A, RNF19B, RNF214, RNF217, RNF217-AS1, RNF223, RNF224,
RNF31, RNF39, RNF43, RNF44, RNF5P1, RNF6, RNF7, RNFT2, RNPEPL1, RNU11, RNU4ATAC, RNU6ATAC, ROCK1P1, ROGDI, ROM1, ROMO1, ROR1, RORC, RP1L1, RPF2, RPL12, RPL13AP20, RPL15, RPL18, RPL18A,
RPL22, RPL22L1, RPL26, RPL27, RPL29, RPL29P2, RPL30, RPL31, RPL35, RPL35A, RPL37, RPL38, RPL7A, RPL7L1, RPL9, RPLP0, RPLP2, RPP25L, RPPH1, RPRD2, RPS16, RPS19BP1, RPS21, RPS26, RPS5,
RPS6, RPS6KA4, RPS6KA5, RPS6KB1, RPS7, RPS9, RPSA, RPSAP52, RPTOR, RRAD, RRAGD, RRAS, RREB1, RRM2, RRM2B, RRP9, RSAD1, RSBN1, RSBN1L, RSL24D1, RSPH3, RSRP1, RTBDN, RTF2, RTKN,
RTL10, RTL5, RTN3, RTN4, RTN4RL2, RUNDC1, RUNDC3B, RUNX1, RUSC1, RUSC1-AS1, RUSC2, RWDD1, RXFP4, S100A1, S100A10, S100A13, S100A14, S100A16, S100A2, S100A3, S100A5, S100A6, S1PR4, SAAL1, SAC3D1,
SACK1A, SACK1F, SACK1G, SAE1, SAMD1, SAMD10, SAMD12, SAMD12-AS1, SAMM50, SAP25, SAP30BP, SAPCD2, SARAF, SARNP, SARS1, SART1, SASH1, SASS6, SAT1, SAV1, SBF1, SBK3, SBNO2, SBSPON, SCAF1,
SCAF11, SCAF4, SCAMP1, SCARA3, SCARB2, SCARF1, SCARNA12, SCARNA13, SCARNA27, SCD, SCLY, SCMH1, SCN4A, SCN5A, SCNM1, SCNN1A, SCRN1, SCRN2, SCYL3, SDC1, SDC3, SDCBP, SDCBP2, SDE2, SDF2,
SDHAF1, SDHAF2, SEC16A, SEC22A, SEC24B, SEC24B-AS1, SEC24D, SEC61A1, SEC61G, SECISBP2, SECISBP2L, SECTM1, SEH1L, SEL1L3, SELENOF, SELENOI, SELENOK, SELENOP, SEMA3A, SEMA3B, SEMA3C, SEMA4B, SEMA4C, SEMA7A, SENP3,
SENP3-EIF4A1, SEPSECS, SEPTIN10, SEPTIN8, SEPTIN9, SERF2, SERF2-C15ORF63, SERP1, SERPINA1, SERPINA3, SERPINB1, SERPINB5, SERPINB6, SERPINE1, SERPINH1, SERTAD1, SERTAD2, SERTAD3, SESN2, SET, SETD1A, SETD4, SETD7, SF3A2, SF3B1,
SF3B2, SF3B5, SFN, SFRP4, SFSWAP, SFT2D3, SFTPC, SFXN3, SFXN4, SGCA, SGK3, SGMS1, SGO1, SGPP1, SGTA, SH2B1, SH2B3, SH2D3A, SH2D4A, SH2D5, SH2D6, SH3BGRL2, SH3BGRL3, SH3BP1, SH3BP2,
SH3PXD2B, SH3RF1, SH3RF2, SH3TC1, SH3TC2, SHARPIN, SHB, SHBG, SHC1, SHC3, SHISA4, SHISA5, SHLD2, SHOC2, SHROOM1, SHTN1, SIAH2, SIDT2, SIGIRR, SIK3, SIPA1, SIRAL2, SIRPA, SIRT5, SIRT6,
SIVA1, SIX2, SIX4, SKA2, SKI, SKIDA1, SKIL, SKP1, SLAIN2, SLC12A4, SLC12A7, SLC12A9, SLC16A3, SLC16A5, SLC16A6, SLC17A5, SLC1A3, SLC20A1, SLC20A2, SLC22A15, SLC22A23, SLC22A31, SLC22A4, SLC25A10, SLC25A19,
SLC25A20, SLC25A21, SLC25A22, SLC25A23, SLC25A25, SLC25A28, SLC25A32, SLC25A33, SLC25A35, SLC25A37, SLC25A38, SLC25A43, SLC25A45, SLC26A1, SLC26A2, SLC26A6, SLC27A1, SLC27A3, SLC29A1, SLC29A2, SLC29A4, SLC30A9, SLC33A1, SLC33A2, SLC35A5,
SLC35B1, SLC35D2, SLC35E1, SLC35E4, SLC35F6, SLC37A4, SLC38A10, SLC38A12, SLC38A2, SLC39A1, SLC39A13, SLC39A14, SLC39A2, SLC39A4, SLC3A2, SLC43A2, SLC45A3, SLC46A3, SLC49A3, SLC49A4, SLC4A1AP, SLC4A2, SLC50A1, SLC51B, SLC52A2,
SLC5A11, SLC5A3, SLC60A2, SLC61A1, SLC67A1, SLC67A1-AS, SLC68A1, SLC6A6, SLC6A8, SLC6A9, SLC7A11, SLC7A5, SLC9A5, SLC9A7, SLC9B2, SLCO5A1, SLEAR, SLF2, SLFN12, SLFN5, SLIRP, SLMO2-ATP5E, SLPI, SLTM, SLU7,
SMAD1, SMAD3, SMAD4, SMAD5, SMAD5-AS1, SMAD7, SMARCA1, SMARCAD1, SMARCC1, SMARCC2, SMARCD2, SMARCD3, SMC1A, SMC3, SMC6, SMCHD1, SMCO4, SMCR5, SMG1, SMG5, SMG9, SMIM29, SMIM5, SMNDC1, SMPD2,
SMPDL3A, SMTN, SMURF2, SMYD5, SNAI1, SNAI2, SNAI3, SNAP47, SNAPC2, SNAPC4, SNAPIN, SNCG, SND1, SNHG1, SNHG10, SNHG28, SNHG4, SNHG6, SNHG7, SNHG8, SNIP1, SNORA14A, SNORA14B, SNORA15, SNORA17A,
SNORA17B, SNORA24, SNORA26, SNORA31, SNORA3A, SNORA3B, SNORA52, SNORA6, SNORA68, SNORA80B, SNORD103C, SNORD105, SNORD139, SNORD22, SNORD25, SNORD26, SNORD27, SNORD28, SNORD29, SNORD30, SNORD31, SNORD32A, SNORD33, SNORD34, SNORD35A,
SNORD42A, SNORD43, SNORD44, SNORD45A, SNORD45B, SNORD45C, SNORD47, SNORD48, SNORD4A, SNORD4B, SNORD50A, SNORD50B, SNORD52, SNORD72, SNORD74, SNORD75, SNORD76, SNORD77, SNORD78, SNORD79, SNORD80, SNORD81, SNORD83A, SNORD87, SNORD93,
SNRNP48, SNRPA, SNTB2, SNUPN, SNX1, SNX13, SNX14, SNX2, SNX24, SNX25, SNX27, SNX7, SNX9, SOAT1, SOCS5, SOCS6, SOD2, SON, SORT1, SOS1, SOWAHD, SOX18, SOX2, SOX4, SP1,
SP4, SPACA6, SPACA9, SPAG7, SPAG8, SPAG9, SPARCL1, SPATA12, SPATA13, SPATA20, SPATA24, SPATA2L, SPATA33, SPATS2, SPC24, SPCS1, SPEG, SPG7, SPHK1, SPHK2, SPINDOC, SPOPL, SPP1, SPPL2B, SPR,
SPRING1, SPRTN, SPSB1, SPTBN2, SPTBN5, SPTSSB, SPTY2D1, SQSTM1, SRA1, SRC, SRCIN1, SRD5A1, SRD5A3, SREBF1, SREBF2, SREK1, SREK1IP1, SRGAP3, SRI, SRP68, SRPK1, SRPX2, SRRM1, SRRM2, SRRT,
SRSF1, SRSF10, SRSF2, SRSF3, SRSF4, SRSF7, SS18L1, SS18L2, SSBP1, SSBP2, SSBP4, SSH1, SSH2, SSNA1, SSR1, SSTR5, SSU72, SSX2IP, ST3GAL1, ST3GAL2, ST3GAL3, ST3GAL4, ST3GAL6, ST6GAL1, ST6GALNAC2,
ST6GALNAC4, ST7, ST7-AS1, ST7-OT4, ST7L, STAG1, STAMBP, STAMBPL1, STARD3, STARD4, STARD7, STARD8, STARD9, STAT1, STAT3, STAT5B, STAU2, STBD1, STC2, STEAP3, STIL, STIM1, STIM2, STING1, STK10,
STK17A, STK25, STK3, STK39, STK40, STKLD1, STMN1, STMN3, STN1, STPG1, STPG2, STRA13, STRAP, STRN3, STT3B, STX10, STX1A, STX3, STX7, STYX, SUB1, SUCLG1, SUFU, SUGP1, SUGT1,
SULT1A2, SULT1C2, SULT2B1, SUMF2, SUPT4H1, SUPT6H, SUPT7L, SURF6, SUSD3, SUSD6, SUV39H2, SVBP, SWAP70, SYDE2, SYNGAP1, SYNGR2, SYNJ1, SYS1, SYS1-DBNDD2, SYT12, SYT7, SYT8, SYTL1, SYTL2, SYTL3,
TAB2, TACC2, TACC3, TACSTD2, TADA2A, TAF11, TAF13, TAF15, TAF1C, TAF3, TAF4B, TAF5L, TAF6, TAF6L, TAF8, TAFAZZIN, TAGLN, TALDO1, TAMM41, TANK, TAOK2, TARDBP, TASOR, TATDN1, TBC1D10A,
TBC1D10B, TBC1D10C, TBC1D13, TBC1D14, TBC1D17, TBC1D2, TBC1D23, TBC1D24, TBC1D2B, TBC1D4, TBC1D5, TBC1D7, TBC1D8, TBC1D9, TBCA, TBCC, TBCK, TBL1XR1, TBL2, TBX3, TBX6, TCAF1, TCAP, TCEA1, TCEANC,
TCERG1, TCF21, TCF25, TCF7L1, TCF7L2, TCIRG1, TCP1, TCTA, TDP2, TEAD3, TEAD4, TECPR1, TECPR2, TEDC1, TEF, TEK, TENT4A, TENT5C, TERF2, TES, TESK1, TESK2, TEX14, TEX2, TEX22,
TEX264, TFB1M, TFB2M, TFDP2, TFE3, TFEB, TFG, TFRC, TGDS, TGFA, TGFB1I1, TGFB3, TGFBR2, TGFBRAP1, TGIF2-RAB5IF, THAP1, THAP10, THAP7, THAP7-AS1, THAP8, THAP9, THBS3, THOC5, THOC6, THOP1,
TIAL1, TIFA, TIGD1, TIGD5, TIMCC, TIMM10, TIMM17A, TIMP2, TINAGL1, TINCR, TINF2, TIPARP-AS1, TIPE1, TIRAP, TJP2, TJP3, TK2, TKFC, TKT, TLCD5, TLE1, TLE2, TLE5, TLE6, TLN1,
TLN2, TLR3, TLR5, TLR6, TM4SF19, TM4SF19-DYNLT2B, TM7SF2, TM7SF3, TM9SF1, TM9SF2, TM9SF3, TMA16, TMA7, TMBIM1, TMC6, TMC8, TMCO4, TMED2, TMED7, TMED7-TICAM2, TMEM105, TMEM11, TMEM115, TMEM116, TMEM120A,
TMEM120B, TMEM123, TMEM125, TMEM127, TMEM128, TMEM129, TMEM130, TMEM131, TMEM131L, TMEM132A, TMEM134, TMEM135, TMEM139, TMEM141, TMEM144, TMEM14A, TMEM14C, TMEM151A, TMEM161B, TMEM165, TMEM167A, TMEM170B, TMEM175, TMEM181, TMEM184A,
TMEM185B, TMEM186, TMEM190, TMEM192, TMEM203, TMEM214, TMEM221, TMEM223, TMEM245, TMEM250, TMEM253, TMEM259, TMEM260, TMEM263, TMEM268, TMEM277P, TMEM33, TMEM37, TMEM39B, TMEM40, TMEM41B, TMEM43, TMEM45A, TMEM52, TMEM63C,
TMEM64, TMEM67, TMEM74B, TMEM79, TMEM80, TMEM86A, TMEM87B, TMEM92, TMEM95, TMEM98, TMEM9B, TMOD3, TMPPE, TMPRSS13, TMPRSS4, TMT1A, TMTC4, TMUB1, TMX1, TMX2, TMX2-CTNND1, TNC, TNFAIP1, TNFRSF10A, TNFRSF10A-DT,
TNFRSF10B, TNFRSF12A, TNFRSF18, TNFRSF1A, TNFRSF21, TNFRSF6B, TNFSF15, TNFSF18, TNFSF9, TNIP2, TNK2, TNKS, TNKS2, TNNC1, TNNI3, TNNT1, TNPO1, TNRC6A, TNS1, TNS2, TNS4, TOMM20, TOMM34, TOMM70, TONSL,
TOP1, TOP1MT, TOP2B, TOR1AIP2, TOR2A, TOR4A, TP53BP1, TP53I3, TP53INP2, TP53RK, TPBG, TPD52, TPI1, TPM2, TPMT, TPP1, TPRA1, TPST1, TPT1, TRA2A, TRABD, TRAF3IP2, TRAF4, TRAF7, TRAM1,
TRAPPC1, TRAPPC12, TRAPPC13, TRAPPC14, TRAPPC2L, TRAPPC3, TRAPPC6B, TRAPPC8, TRAPPC9, TRDMT1, TREH, TRERF1, TRIAP1, TRIB1, TRIB2, TRIM15, TRIM17, TRIM2, TRIM23, TRIM25, TRIM33, TRIM37, TRIM38, TRIM4, TRIM47,
TRIM55, TRIM56, TRIP10, TRIP11, TRIP13, TRIP6, TRIT1, TRMT112, TRMT13, TRMT2A, TRMT44, TRNP1, TRPM4, TRPT1, TRPV6, TRRAP, TRUB2, TSACC, TSC22D1, TSC22D3, TSEN2, TSEN54, TSFM, TSGA10, TSN,
TSNAXIP1, TSPAN1, TSPAN15, TSPAN17, TSPAN4, TSPAN5, TSPO2, TSR2, TSTD1, TSTD2, TTC1, TTC14, TTC21A, TTC28-AS1, TTC3, TTC31, TTC32, TTC33, TTC41P, TTC7A, TTC9B, TTI2, TTLL3, TTLL7, TTYH2,
TTYH3, TUBA1C, TUBB3, TUBB6, TUBD1, TUBG2, TUBGCP3, TUBGCP5, TUBGCP6, TUFM, TUFT1, TULP3, TUSC2, TUT1, TWF1, TWF2, TWNK, TXLNA, TXLNB, TXNDC12, TXNDC16, TXNDC17, TXNL4A, TXNRD2, TYRO3,
TYSND1, U2AF1, UACA, UAP1L1, UBA2, UBA3, UBA52, UBA6, UBAC1, UBALD2, UBAP2, UBC, UBE2B, UBE2C, UBE2D2, UBE2E3, UBE2J1, UBE2K, UBE2L6, UBE2N, UBE2O, UBE2Q1, UBE2Q2, UBE2R2, UBE2W,
UBE3A, UBE3C, UBE4A, UBE4B, UBP1, UBQLN2, UBR1, UBR4, UBR5, UBTD2, UBTF, UBXN1, UBXN4, UCA1, UCHL3, UCKL1, UCN2, UCP2, UFL1, UGCG, UGDH, UHRF1, UHRF2, UIMC1, ULBP1,
ULK1, ULK3, ULK4, UNC13D, UNC45A, UNC50, UNC5CL, UNC93B1, UNK, UPK3B, UPP1, UQCC3, UQCRC2, URB1, URB1-DT, URB2, URGCP-MRPS24, URM1, UROS, USB1, USO1, USP19, USP2, USP22, USP3,
USP30, USP36, USP37, USP38, USP39, USP42, USP43, USP46, USP49, USP5, USP8, USPL1, UTP11, UTP15, UTP18, UTP23, UTP3, UTS2B, UVRAG, UVSSA, UXT, VAC14, VAMP1, VAMP2, VAMP4,
VAMP5, VAMP8, VANGL1, VAPB, VASN, VASP, VAV2, VCF1, VCL, VCP, VCPKMT, VDAC1, VDAC3, VDR, VEZF1, VGF, VGLL4, VIM, VIPAS39, VIPR1, VIRMA, VMO1, VMP1, VOPP1, VPS28,
VPS36, VPS37B, VPS37C, VPS37D, VPS45, VPS50, VPS9D1, VRK2, VSIG10, VSIR, VTA1, VTI1A, VTRNA1-1, VTRNA1-2, WAPL, WARS1, WARS2, WASF1, WBP1, WBP2, WDFY2, WDFY3, WDFY3-AS2, WDPCP, WDR1,
WDR25, WDR27, WDR3, WDR31, WDR36, WDR37, WDR38, WDR45B, WDR53, WDR62, WDR76, WDR77, WDR82, WDR83, WDR83OS, WFIKKN1, WFS1, WIPF3, WLS, WNK2, WNT16, WNT6, WNT7B, WRAP53, WRNIP1,
WWC1, WWP1, WWTR1-AS1, XAB2, XIAP, XK, XKR8, XKR9, XPA, XPO1, XPO4, XPO6, XRCC3, XRCC4, XRCC5, XRCC6, XRN2, XXYLT1, YAP1, YBEY, YBX2, YDJC, YEATS2, YES1, YIF1A,
YIPF1, YIPF3, YIPF5, YKT6, YOD1, YPEL2, YRDC, YTHDC1, YTHDF1, YWHAG, YWHAH, YWHAH-AS1, YWHAZ, ZBED2, ZBED3, ZBED4, ZBTB2, ZBTB20, ZBTB34, ZBTB35, ZBTB37, ZBTB42, ZBTB43, ZBTB47, ZBTB48,
ZBTB5, ZBTB8A, ZC2HC1C, ZC3H11A, ZC3H12A, ZC3H12C, ZC3H12D, ZC3H18, ZC3H3, ZC3HAV1L, ZC3HC1, ZCCHC10, ZCCHC24, ZCCHC3, ZDHHC18, ZDHHC3, ZDHHC4, ZDHHC6, ZDHHC9, ZFAND1, ZFAND2A, ZFAND5, ZFAT, ZFHX3, ZFP36,
ZFP36L1, ZFP41, ZFPM1, ZFTA, ZFTRAF1, ZFYVE16, ZFYVE21, ZFYVE27, ZFYVE28, ZHX1-C8orf76, ZHX2, ZMAT3, ZMIZ2, ZMYM5, ZMYND10, ZMYND11, ZMYND15, ZMYND19, ZMYND8, ZNF101, ZNF148, ZNF185, ZNF204P, ZNF205, ZNF214,
ZNF219, ZNF267, ZNF276, ZNF280D, ZNF281, ZNF282, ZNF292, ZNF296, ZNF318, ZNF319, ZNF358, ZNF362, ZNF394, ZNF395, ZNF398, ZNF414, ZNF425, ZNF431, ZNF436, ZNF436-AS1, ZNF445, ZNF488, ZNF496, ZNF500, ZNF507,
ZNF512B, ZNF513, ZNF518A, ZNF543, ZNF557, ZNF576, ZNF598, ZNF608, ZNF619, ZNF620, ZNF622, ZNF623, ZNF628, ZNF639, ZNF644, ZNF655, ZNF664, ZNF664-RFLNA, ZNF684, ZNF687, ZNF696, ZNF704, ZNF706, ZNF707, ZNF740,
ZNF746, ZNF76, ZNF767P, ZNF768, ZNF770, ZNF771, ZNF775, ZNF782, ZNF787, ZNF821, ZNF823, ZNF827, ZNF839, ZNF860, ZNRD2, ZNRF1, ZNRF3, ZP3, ZRANB3, ZRSR2, ZSCAN21, ZSCAN22, ZSCAN25, ZSCAN31, ZSCAN9,
ZSWIM4, ZXDB, ZXDC, ZYX
